GO term: response to fluid shear stress
Species: Sus scrofa
Database: Gene Ontology annotations
Description: Any process that results in a change in state or activity of a cell or an organism (in terms of movement, secretion, enzyme production, gene expression, etc.) as a result of a fluid shear stress stimulus. Fluid shear stress is the force acting on an object in a system where the fluid is moving across a solid surface.
Identifier: GO:0034405
Parent terms: is a response to stress
Child terms with annotated genes: response to laminar fluid shear stress (5); cellular response to fluid shear stress (6)
Aspect: biological process
Evidence codes: IEA electronic annotation

Genes annotated directly (2):
- P2RX4 (purinergic receptor P2X 4): involved in, IEA
- GPR68 (G protein-coupled receptor 68): involved in, IEA

Further genes annotated to more specific terms (9):
- NFE2L2 (NFE2 like bZIP transcription factor 2)
- HDAC3 (histone deacetylase 3)
- ASS1 (argininosuccinate synthase 1)
- ABCA1 (ATP binding cassette subfamily A member 1)
- MEF2C (myocyte enhancer factor 2C)
- PKD2 (polycystin 2, transient receptor potential cation channel)
- SMAD7 (SMAD family member 7)
- HAS2 (hyaluronan synthase 2)
- SMAD6 (SMAD family member 6)
